# PATZ1 (POZ/BTB and AT hook containing zinc finger 1)

Organism: Homo sapiens
Source: ChEA3 tissue library, adipose
Content: genes co-expressed with the factor in samples of this tissue

Co-expressed genes (300):
NRF1 NAA80 RP5-877J2.1 SLC67A1-AS VSIG2 THAP12P2 UBQLNL RP11-424C20.2 MRPS21P1 RP11-325P15.1 PPP1R26P4 AC004158.1 CABP4 AC006116.27 XK DCDC2 RP11-315D16.2 GDPD1 FSD1 XKR8 FAM86C2P DNAL4 MTATP6P2 FOXF2 STUM
UBIAD1 OAZ3 PARD6G TUBD1 INAFM1 TMEM213 ZSCAN2 PCDHGB2 ZNF641 SNAI3 CH17-64J14.4 HPSE CTD-2265D6.2 TBC1D22A LNX2 PLPPR2 LYSMD3 NOM1 SLC38A6 WDR76 DELEC1 LA16C-431H6.6 CARD19 ARHGAP10 SLC24A1
PIGM GPBAR1 TJAP1 TIGD2 CTC-281F24.3 RP11-488C13.1 STAG3L2 TSHZ1 RCHY1 ZSCAN29 KDM4A SRBD1 HRK LAGE3 FBXW11 METTL6 DUSP11 CTD-3088G3.8 XAB2 GALNS ZFP91-CNTF HEXIM1 FAUP1 NFE2L3 PLEKHG1
THAP3 TNNT1 CUL9 CRPPA PDGFC ZNF510 BACH2 ABCA13 CCDC127 TSTD2 DOK5 ATF1 SEMA3F NPTXR DHODH CSTF1 GOLGA2P5 PIGA WDR18 MRPL48 REC8 RP11-705C15.2 NOP10 MTERF4 ZNF428
COQ4 H2BC26 B3GNT2 HDAC4 GTF3C2 SLC8B1 NCF1 RHOG POGLUT1 LDB1 COG2 ADHFE1 PARP12 SETP5 RNF123 DHX33 RAB11A BCKDHA UBTF RP11-449H3.3 AKAP19 RCCD1 VENTX XPO6 DENND4B
CEP85L PTPN23 SGSM2 RBM33 NYNRIN KMT2B MIDEAS ITGA8 CH17-385C13.2 MMRN1 ZNF43 GDF7 ZCCHC2 STOX2 SLC43A2 GBA2 ABHD5 BRD3 WDR33 UBXN11 C1QTNF7 GGH METTL17 SIK3 SIN3B
MAF PCNX3 NUBP2 H3C15 H3C14 ZNF528 PPIP5K1 WDR48 Z97634.3 H2BC6 PEX13 PLXNB1 GTF2IRD2 ARFIP1 IPO8 SOX18 SIRT1 TPSAB1 KIF2A ZKSCAN1 GTF2IP1 EML3 C2CD5 MRE11 CEP104
HIPK1 ACADL NXPE3 CASK ZNF778 TRAPPC1 CMTM6 ZC3H12A CEBPB ZBED1 CSNK1E ERBIN FLCN ACHE SLC35E1 NOP53 MICAL1 BIN2 VGLL4 TRIP6 MCMBP PACS1 PXK CD302 TMEM154
DOP1A ASAP2 PPP1CA SNCA MXI1 MARK3 ETV6 AMFR DAPK2 FKBP8 MAX PREX1 SCARA5 NECAB1 FCGR2B TGFB1 STMP1 EXOC1 SLC11A1 ZNF322 NSMAF SCAF8 SCLY HEBP1 NLRC5
DNAH1 ATP6V1B2 ATG2A STK25 NKAP NCBP1 TMED4 ABCA2 EGFLAM UBE4B STIM1 CNOT1 ARAP1 GNG5 ADAP2 NOL9 NSD2 POFUT1 USF2 ARHGEF15 BTD RRM2 STRN SNX29 RB1
IQGAP2 TBC1D10B WDR82 PAPSS1 SYT17 NEU1 GPD2 METTL8 UPF2 ZNF75A RBM38 ACOT11 COQ10B TSPAN4 SMTN RNF6 WASHC5 SLC24A3 MIDN PLEKHM2 DNAJC15 DIP2C SLC12A6 PKDCC ZNF277
RNF149 FCGR3B FAM177A1 ARID1A STAMBPL1 ALDH7A1 NPHP3 IL10RA SUN2 ALPL FGFR1OP2 MFN1 RPRD2 ZC3HAV1 MAN2B1 ADGRE5 CAPRIN2 ADAM15 ARID2 H2AC19 DDX39B RAB29 DCTN1 UBE2K MXD4
